# pyroptosome complex assembly

Organism: Macaca mulatta
Source: Gene Ontology annotations
Aspect: biological process
Evidence codes: IEA electronic annotation

The aggregation, arrangement and bonding together of a set of components to form a pyroptosome complex.

Genes annotated directly (2):
- AIM2 (absent in melanoma 2): involved in, IEA
- MEFV (MEFV innate immunity regulator, pyrin): involved in, IEA

Identifier: GO:1904270
Synonyms: ASC pyroptosome assembly; ASC pyroptosome formation; pyroptosome complex formation
Parent terms: is a protein-containing complex assembly
